# TG(14:1(9Z)/18:2(9Z,12Z)/20:3n6)

Organism: Homo sapiens
Source: Harmonizome dataset HMDB Metabolites of Enzymes
Set type: metabolite
Association: protein-metabolite associations by manual literature curation
Measurement: association by literature curation

Genes (34):
CETP P4HB LIPG LIPE APOC3 APOA4 CES1 PNPLA3 MGLL PNLIP CD36 DGAT1 CEL LIPF APOE PNPLA4 APOA5 PNLIPRP1 MOGAT1 DGAT2 SLC27A1 CPT1B MOGAT3 APOB PLB1
LIPA MTTP CPT1A LPL MOGAT2 CPT2 APOA1 PNLIPRP2 LIPC

Link: http://www.hmdb.ca/metabolites/HMDB48080
